Organism: Homo sapiens
Source: DGIdb

Targets (5):
- CYP1A2 (cytochrome P450 family 1 subfamily A member 2): DTC
- CYP2C19 (cytochrome P450 family 2 subfamily C member 19): DTC
- CYP2D6 (cytochrome P450 family 2 subfamily D member 6 (gene/pseudogene)): DTC
- RAD54L (RAD54 like): DTC
- SMAD3 (SMAD family member 3): DTC

Compound: SJ000173328
